Phenotype: Leber optic atrophy
Organism: Homo sapiens
Source: Human Phenotype Ontology gene annotations
Degeneration of retinal ganglion cells and their axons.
Identifier: HP:0001112
Synonyms: Leber optic atrophy features; Leber optic degeneration
Parent terms: is a Abnormal optic nerve morphology

Genes with this phenotype in their diseases (13):
- PRICKLE3 (prickle planar cell polarity protein 3): Leber Optic Atrophy, Susceptibility To (OMIM:308905)
- CPLX1 (complexin 1): Myoclonic epilepsy of infancy (ORPHA:86909, occasional)
- MT-ND6 (mitochondrially encoded NADH dehydrogenase 6): Leber hereditary optic neuropathy (OMIM:535000)
- MT-ND4L (mitochondrially encoded NADH 4L dehydrogenase): Leber hereditary optic neuropathy (OMIM:535000)
- MT-ND2 (mitochondrially encoded NADH dehydrogenase 2): Leber hereditary optic neuropathy (OMIM:535000)
- MT-ND4 (mitochondrially encoded NADH dehydrogenase 4): Leber hereditary optic neuropathy (OMIM:535000)
- MT-CYB (mitochondrially encoded cytochrome b): Leber hereditary optic neuropathy (OMIM:535000)
- TBC1D24 (TBC1 domain family member 24): Myoclonic epilepsy of infancy (ORPHA:86909, occasional)
- MT-CO3 (mitochondrially encoded cytochrome c oxidase III): Leber hereditary optic neuropathy (OMIM:535000)
- MT-ATP6 (mitochondrially encoded ATP synthase 6): Leber hereditary optic neuropathy (OMIM:535000)
- MT-ND5 (mitochondrially encoded NADH dehydrogenase 5): Leber hereditary optic neuropathy (OMIM:535000)
- MT-ND1 (mitochondrially encoded NADH dehydrogenase 1): Leber hereditary optic neuropathy (OMIM:535000)
- SCN8A (sodium voltage-gated channel alpha subunit 8): Myoclonic epilepsy of infancy (ORPHA:86909, occasional)
